Transcription factor: ZBED2 (zinc finger BED-type containing 2)
Species: Homo sapiens
Database: ChEA3 tissue library, circulatory
Content: genes co-expressed with the factor in samples of this tissue

Co-expressed genes (300):
AP1M2, TINAG, RASGEF1C, RARRES2P6, FBXO2, UGT2B7, MNX1, SEPTIN14P12, NOTUM, ZBED10P, FAM241B, S100A2, MANEAL, PKP3, TP73, BEGAIN, LARGE2, LRTM2, MT1JP, PAX2, CATSPERZ, CD70, TERT, KHDC1L, CA10,
RP13-726E6.2, C1QL4, C1QL1, KRT32, KREMEN2, CAPSL, KRT8, VSTM1, LSR, LRRN4, CSPG5, CDC42BPG, NBEAP3, RBM11, USP43, SYT8, UCN2, TRIML1, ZIC2, NUDT1, CATSPERQ, LY6K, PDZK1IP1, TMEM52, NETO1,
RPS6KA1, MAD2L2, PDZD4, ADGRB1, CLPSL2, GREP1, KIAA0319, H2AB3, ARHGEF16, POU5F1, AC007325.4, DDX27, HENMT1, NCOR1P1, HOXD11, INSM2, RP11-501C14.7, SYP, NEUROG2, STRA13, KRTAP2-4, KCTD14, CLDN9, GJB3, KISS1R,
CNFN, SLC48A1, TRIM7, PKMYT1, RIPK4, SPINT2, IL22RA1, DLX1, RP4-800M22.1, HUS1B, CYP4F29P, E2F1, CDT1, MYBL2, TUBB8B, FBXL16, ZNF593, CTSV, CFAP144, OTX1, CCNO, KIF2C, GRIN2C, CFAP73, GPRC5D,
RHEBL1, PHF21B, TRAIP, ENO1, MATN4, RECQL4, PRSS22, RBFA, BRSK2, GALNT14, E2F2, HMSD, RP1-34B20.4, CITED4, FAHD2B, PRR5-ARHGAP8, RAP1GAP, HSD17B10, NMD3P1, TMEM191B, PQBP1, GPR3, HNF1B, ACTR5, FAM43B,
NCAPH2, CDRT15P10, CHMP1A, MAPK8IP2, KRT16, RAB19, GPRIN1, SPATA33, BCL2L12, MT1XP1, FAM25A, CAMSAP3, WFDC2, DRC10, AC254788.1, RTN4R, WDR62, ADM5, AKR7A3, UBE2S, MISP, PROC, NELFCD, CTD-2124B8.2, DLL3,
TMEM89, XK, ATAD3B, APOBEC3B, MT1E, CYC1, RIMS3, OVOL2, DBNDD2, EGR4, TIMM17B, SPDEF, BAIAP2L1, MVD, NSUN5, SERPINA6, IFNLR1, KIRREL2, EPHA6, RP11-109N23.6, AUNIP, BRD9, FAM81A, LHX1, LRRC61,
CORT, GAD1, RRP1, ITPKA, NRG2, ACOT1, SUV39H1, GSS, TOMM40, ELFN1, KCNK7, B4GALNT1, MT2A, NFS1, CRYBG2, PDF, CDK5RAP1, RHOV, CDCA5, RP5-1073F15.1, ZNF602P, SURF2, DNAI1, ORC1, DISP3,
LA16C-60H5.7, C19orf33, FAM156B, ROPN1L, H2AX, AC016292.3, MTG2, MCIDAS, IRX2-DT, HOXC13, UBE2C, TUBB8P7, DMKN, KRT83, PADI1, TTC23L, MT1F, ADRM1, RP13-685P2.7, GALR2, ACY3, HMGB2P1, SNRPB, ALG1L1P, CTNNBL1,
IDH3B, PLEKHG4B, SYNGR3, F12, FAM209A, SFMBT1, CENPV, HMCES, ASPNAT, CLPTM1L, PIMREG, ABCC6P2, DDR1, KLHDC4, SMIM45, NDUFS3, ACAA2, HSD11B2, C11orf86, ACD, LBX1, LLGL2, PRKCZ, TTC9B, PLP2,
RHOF, F8A1, CIB2, S100A6, MND1, ATOH7, BOP1, WRAP53, STK32C, SLC29A2, HSPBP1, TGFA, ECI1, MT1DP, TK1, NMU, CCNE1, ATAD3A, CITED1, DUSP9, TRIP13, SSTR5, ADORA1, PPIH, RIMKLA,
TSEN54, CFAP90, GPKOW, SPDYE17, TUBB8, FOXRED1, RP1-228P16.1, GLTPD2, HESX1, COCH, SLC26A10P, SLCO4A1, TRAPPC2L, MAP7, PSMG3, LAGE3, SYNGR4, RIPPLY2, PAQR4, CTU2, H2AB2, ID1, TBC1D3H, PPFIA3, PAFAH1B3
